Organism: Homo sapiens
Source: CellMarker 2.0
Tissue: Undefined
Condition: normal

Marker genes (50):
- ITGA4 (integrin subunit alpha 4): company (PMID )
- CD83 (CD83 molecule): company (PMID )
- LY75 (lymphocyte antigen 75): reported as CD205; company (PMID )
- CD1A (CD1a molecule): company (PMID )
- ITGAE (integrin subunit alpha E): reported as CD103; company (PMID )
- CSF1R (colony stimulating factor 1 receptor): reported as CD115; company (PMID )
- CD34 (CD34 molecule): company (PMID )
- TLR7 (toll like receptor 7): company (PMID )
- NT5E (5'-nucleotidase ecto): reported as CD73; company (PMID )
- CD1D (CD1d molecule): company (PMID )
- CD198: company (PMID )
- FLT3 (fms related receptor tyrosine kinase 3): company (PMID )
- CD80 (CD80 molecule): company (PMID )
- CD48 (CD48 molecule): company (PMID )
- CD81 (CD81 molecule): company (PMID )
- LILRA4 (leukocyte immunoglobulin like receptor A4): reported as CD85g; company (PMID )
- CD209 (CD209 molecule): company (PMID )
- MHC class II: company (PMID )
- CD45RA: company (PMID )
- ENTPD1 (ectonucleoside triphosphate diphosphohydrolase 1): reported as CD39; company (PMID )
- SIGLEC1 (sialic acid binding Ig like lectin 1): reported as CD169; company (PMID )
- CXCR3 (C-X-C motif chemokine receptor 3): reported as CD183; company (PMID )
- TLR2 (toll like receptor 2): reported as CD282; company (PMID )
- FCER2 (Fc epsilon receptor II): reported as CD23; company (PMID )
- CCR2 (C-C motif chemokine receptor 2): reported as CD192; company (PMID )
- CD86 (CD86 molecule): company (PMID )
- MME (membrane metalloendopeptidase): reported as CD10; company (PMID )
- CD33 (CD33 molecule): company (PMID )
- CCR6 (C-C motif chemokine receptor 6): reported as CD196; company (PMID )
- ITGAM (integrin subunit alpha M): company (PMID )
- CD38 (CD38 molecule): company (PMID )
- CD1C (CD1c molecule): company (PMID )
- KIT (KIT proto-oncogene, receptor tyrosine kinase): reported as CD117; company (PMID )
- MRC1 (mannose receptor C-type 1): reported as CD206; company (PMID )
- VCAM1 (vascular cell adhesion molecule 1): reported as CD106; company (PMID )
- IL3RA (interleukin 3 receptor subunit alpha): reported as CD123; company (PMID )
- CLEC4C (C-type lectin domain family 4 member C): reported as CD303; company (PMID )
- SLAMF7 (SLAM family member 7): reported as CD319; company (PMID )
- CD40 (CD40 molecule): company (PMID )
- CDH1 (cadherin 1): reported as CD324; company (PMID )
- IL7R (interleukin 7 receptor): reported as CD127; company (PMID )
- THBD (thrombomodulin): reported as CD141; company (PMID )
- TLR9 (toll like receptor 9): reported as CD289; company (PMID )
- CD5 (CD5 molecule): company (PMID )
- ITGAX (integrin subunit alpha X): company (PMID )
- CD68 (CD68 molecule): company (PMID )
- CR2 (complement C3d receptor 2): reported as CD21; company (PMID )
- CD207 (CD207 molecule): company (PMID )
- NRP1 (neuropilin 1): reported as CD304; company (PMID )
- CLEC7A (C-type lectin domain containing 7A): company (PMID )

Cell type: Specialist antigen presenting cell, Undefined
